# glottis squamous cell carcinoma

Organism: Saccharomyces cerevisiae S288C
Source: Alliance of Genome Resources disease annotations
Evidence codes: IEA electronic annotation

A squamous cell carcinoma that is located in the glottis.

Associated genes (1):
- SWT21 (Swt21p): marker via orthology, IEA based on WRAP53 (Hsa)

Identifier: DOID:7031
Synonyms: epidermoid carcinoma of the glottis; squamous cell carcinoma of glottis
Parent terms: is a glottis carcinoma; is a Aerodigestive Tract Squamous Cell Carcinoma
